Organism: Homo sapiens
Source: GenCC gene-disease validity submissions

Genes (1):
- OPN1MW (opsin 1, medium wave sensitive): strong (x-linked, Labcorp Genetics (formerly Invitae)) PMID:15208011 PMID:20854834; definitive (x-linked, ClinGen) PMID:1302020 PMID:9152227

Disease: red-green color blindness
Identifier: MONDO:0010564
